# negative regulation of T cell apoptotic process

Organism: Homo sapiens
Source: Gene Ontology annotations
Aspect: biological process
Evidence codes: IDA direct assay; IMP mutant phenotype

Any process that stops, prevents, or reduces the frequency, rate or extent of T cell death by apoptotic process.

Genes annotated directly (3):
- CCL5 (C-C motif chemokine ligand 5): involved in, IDA PMID:10488085
- PIP (prolactin induced protein): involved in, IMP (happens during CD4-positive, alpha-beta T cell activation) PMID:10072505
- PRKCQ (protein kinase C theta): involved in, IMP PMID:11342610; IMP PMID:16709830

Further genes annotated to more specific terms (8):
BMP4, FADD, JAK3, ARG2, TSC22D3, RORC, ST3GAL1, PTCRA

Identifier: GO:0070233
Synonyms: down regulation of T cell apoptosis; down-regulation of T cell apoptosis; downregulation of T cell apoptosis; negative regulation of programmed cell death of T cells by apoptosis; negative regulation of T lymphocyte apoptosis; negative regulation of T-cell apoptosis
Parent terms: is a negative regulation of lymphocyte apoptotic process; is a regulation of T cell apoptotic process
Regulates: negatively regulates T cell apoptotic process
Child terms with annotated genes: negative regulation of activation-induced cell death of T cells (2); negative regulation of thymocyte apoptotic process (4); negative regulation of activated CD8-positive, alpha-beta T cell apoptotic process (2)
